# larval feeding behavior

Organism: Drosophila melanogaster
Source: Gene Ontology annotations
Aspect: biological process
Evidence codes: IMP mutant phenotype; NAS non-traceable author statement; TAS traceable author statement

Feeding behavior in a larval (immature) organism.

Genes annotated directly (18):
- for (foraging): involved in, TAS PMID:11300999; IMP PMID:8506349; IMP PMID:9242616
- Hug (Hugin): involved in, IMP PMID:16122349
- Ilp2 (Insulin-like peptide 2): involved in, IMP PMID:16150727
- Ilp4 (Insulin-like peptide 4): involved in, IMP PMID:16150727
- Itpr (Inositol 1,4,5,-trisphosphate receptor): involved in, IMP PMID:19680544
- klu (klumpfuss): involved in, IMP PMID:16122349
- lov (jim lovell): involved in, IMP PMID:23620738
- NPF (neuropeptide F): involved in, TAS PMID:12848927; IMP PMID:12848939
- NPFR (Neuropeptide F receptor): involved in, IMP PMID:16150727
- Orc3 (Origin recognition complex subunit 3): involved in, NAS PMID:11715043
- Pi3K92E (Phosphatidylinositol 3-kinase 92E): involved in, IMP PMID:16150727
- Pkd2 (Polycystic kidney disease 2): involved in, IMP PMID:14732716
- RanBPM (Ran-binding protein M): involved in, IMP PMID:20498842
- S6k (Ribosomal protein S6 kinase): involved in, IMP PMID:16150727
- shi (shibire): involved in, IMP PMID:16150727
- sNPF (short neuropeptide F precursor): involved in, IMP PMID:15385546
- SPARC (Secreted protein, acidic, cysteine-rich): involved in, IMP PMID:25529377
- Trhn (Tryptophan hydroxylase neuronal): acts upstream of, IMP PMID:17376153

Identifier: GO:0030536
Synonyms: larval feeding behaviour
Parent terms: is a feeding behavior; is a larval behavior
